Compound: Kinome_1901
Species: Homo sapiens
Database: Probes & Drugs

Targets (109):
- AKT1 (AKT serine/threonine kinase 1): biochemical pActivity 9.77
- AKT3 (AKT serine/threonine kinase 3): biochemical pActivity 8.3
- AURKB (aurora kinase B): biochemical pActivity 6.7
- AXL (AXL receptor tyrosine kinase): biochemical pActivity 8.0
- BLK (BLK proto-oncogene, Src family tyrosine kinase): biochemical pActivity 6.7
- BRSK1 (BR serine/threonine kinase 1): biochemical pActivity 6.8
- BTK (Bruton tyrosine kinase): biochemical pActivity 6.3
- CAMK1 (calcium/calmodulin dependent protein kinase I): biochemical pActivity 5.9
- CAMK2B (calcium/calmodulin dependent protein kinase II beta): biochemical pActivity 6.6
- CAMK2D (calcium/calmodulin dependent protein kinase II delta): biochemical pActivity 7.8
- CAMK2G (calcium/calmodulin dependent protein kinase II gamma): biochemical pActivity 7.6
- CDC42BPA (CDC42 binding protein kinase alpha): biochemical pActivity 6.5
- CDC7 (cell division cycle 7): biochemical pActivity 6.6
- CDK1 (cyclin dependent kinase 1): biochemical pActivity 6.6
- CDK2 (cyclin dependent kinase 2): biochemical pActivity 6.9
- CDK5 (cyclin dependent kinase 5): biochemical pActivity 6.7
- CHEK1 (checkpoint kinase 1): biochemical pActivity 6.4
- CHEK2 (checkpoint kinase 2): biochemical pActivity 7.3
- CHUK (component of inhibitor of nuclear factor kappa B kinase complex): biochemical pActivity 6.4
- CSNK1A1 (casein kinase 1 alpha 1): biochemical pActivity 6.3
- CSNK1D (casein kinase 1 delta): biochemical pActivity 6.4
- CSNK1G1 (casein kinase 1 gamma 1): biochemical pActivity 5.9
- CSNK1G2 (casein kinase 1 gamma 2): biochemical pActivity 6.1
- CSNK1G3 (casein kinase 1 gamma 3): biochemical pActivity 5.9
- DAPK3 (death associated protein kinase 3): biochemical pActivity 7.7
- DCLK1 (doublecortin like kinase 1): biochemical pActivity 6.0
- DYRK1A (dual specificity tyrosine phosphorylation regulated kinase 1A): biochemical pActivity 8.6
- DYRK3 (dual specificity tyrosine phosphorylation regulated kinase 3): biochemical pActivity 8.1
- DYRK4 (dual specificity tyrosine phosphorylation regulated kinase 4): biochemical pActivity 6.4
- EEF2K (eukaryotic elongation factor 2 kinase): biochemical pActivity 5.9
- EGFR (epidermal growth factor receptor): biochemical pActivity 6.6
- ERBB2 (erb-b2 receptor tyrosine kinase 2): biochemical pActivity 6.0
- FER (FER tyrosine kinase): biochemical pActivity 6.4
- FGFR1 (fibroblast growth factor receptor 1): biochemical pActivity 6.1
- FLT3 (fms related receptor tyrosine kinase 3): biochemical pActivity 7.5
- FLT4 (fms related receptor tyrosine kinase 4): biochemical pActivity 7.6
- FRK (fyn related Src family tyrosine kinase): biochemical pActivity 6.5
- FYN (FYN proto-oncogene, Src family tyrosine kinase): biochemical pActivity 6.4
- GSK3A (glycogen synthase kinase 3 alpha): biochemical pActivity 6.4
- GSK3B (glycogen synthase kinase 3 beta): biochemical pActivity 7.2
- HIPK2 (homeodomain interacting protein kinase 2): biochemical pActivity 7.4
- HIPK4 (homeodomain interacting protein kinase 4): biochemical pActivity 7.2
- IKBKB (inhibitor of nuclear factor kappa B kinase subunit beta): biochemical pActivity 5.9
- IRAK1 (interleukin 1 receptor associated kinase 1): biochemical pActivity 6.3
- IRAK4 (interleukin 1 receptor associated kinase 4): biochemical pActivity 6.6
- ITK (IL2 inducible T cell kinase): biochemical pActivity 5.9
- JAK2 (Janus kinase 2): biochemical pActivity 6.5
- JAK3 (Janus kinase 3): biochemical pActivity 7.3
- KDR (kinase insert domain receptor): biochemical pActivity 6.4
- KIT (KIT proto-oncogene, receptor tyrosine kinase): biochemical pActivity 6.9
- LCK (LCK proto-oncogene, Src family tyrosine kinase): biochemical pActivity 6.4
- LIMK1 (LIM domain kinase 1): biochemical pActivity 6.1
- LYN (LYN proto-oncogene, Src family tyrosine kinase): biochemical pActivity 6.5
- MAP3K20 (mitogen-activated protein kinase kinase kinase 20): biochemical pActivity 5.6
- MAP4K2 (mitogen-activated protein kinase kinase kinase kinase 2): biochemical pActivity 7.4
- MAP4K4 (mitogen-activated protein kinase kinase kinase kinase 4): biochemical pActivity 8.4
- MAP4K5 (mitogen-activated protein kinase kinase kinase kinase 5): biochemical pActivity 7.2
- MAPK1 (mitogen-activated protein kinase 1): biochemical pActivity 6.4
- MAPK12 (mitogen-activated protein kinase 12): biochemical pActivity 5.6
- MAPK13 (mitogen-activated protein kinase 13): biochemical pActivity 6.1
- MAPK8 (mitogen-activated protein kinase 8): biochemical pActivity 6.5
- MAPK9 (mitogen-activated protein kinase 9): biochemical pActivity 6.4
- MAPKAPK2 (MAPK activated protein kinase 2): biochemical pActivity 5.7
- MARK2 (microtubule affinity regulating kinase 2): biochemical pActivity 7.1
- MARK3 (microtubule affinity regulating kinase 3): biochemical pActivity 7.4
- MELK (maternal embryonic leucine zipper kinase): biochemical pActivity 8.3
- MINK1 (misshapen like kinase 1): biochemical pActivity 7.4
- MKNK2 (MAPK interacting serine/threonine kinase 2): biochemical pActivity 6.5
- NEK2 (NIMA related kinase 2): biochemical pActivity 5.7
- NEK4 (NIMA related kinase 4): biochemical pActivity 5.8
- NTRK1 (neurotrophic receptor tyrosine kinase 1): biochemical pActivity 7.1
- NTRK2 (neurotrophic receptor tyrosine kinase 2): biochemical pActivity 6.5
- NTRK3 (neurotrophic receptor tyrosine kinase 3): biochemical pActivity 7.9
- PAK1 (p21 (RAC1) activated kinase 1): biochemical pActivity 6.4
- PAK4 (p21 (RAC1) activated kinase 4): biochemical pActivity 5.9
- PBK (PDZ binding kinase): biochemical pActivity 6.3
- PDPK1 (3-phosphoinositide dependent protein kinase 1): biochemical pActivity 7.3
- PHKG2 (phosphorylase kinase catalytic subunit gamma 2): biochemical pActivity 7.9
- PIM2 (Pim-2 proto-oncogene, serine/threonine kinase): biochemical pActivity 9.0
- PKN2 (protein kinase N2): biochemical pActivity 8.3
- PLK1 (polo like kinase 1): biochemical pActivity 5.6
- PLK2 (polo like kinase 2): biochemical pActivity 6.85
- PLK3 (polo like kinase 3): biochemical pActivity 6.3
- PLK4 (polo like kinase 4): biochemical pActivity 6.7
- PRKAA1 (protein kinase AMP-activated catalytic subunit alpha 1): biochemical pActivity 7.7
- PRKACA (protein kinase cAMP-activated catalytic subunit alpha): biochemical pActivity 7.9
- PRKCD (protein kinase C delta): biochemical pActivity 7.7
- PRKCG (protein kinase C gamma): biochemical pActivity 7.5
- PRKCZ (protein kinase C zeta): biochemical pActivity 6.2
- PRKD2 (protein kinase D2): biochemical pActivity 7.8
- PRKD3 (protein kinase D3): biochemical pActivity 8.2
- PRKG1 (protein kinase cGMP-dependent 1): biochemical pActivity 8.9
- PRKG2 (protein kinase cGMP-dependent 2): biochemical pActivity 8.4
- PRKX (protein kinase cAMP-dependent X-linked catalytic subunit): biochemical pActivity 8.1
- RET (ret proto-oncogene): biochemical pActivity 7.3
- ROCK1 (Rho associated coiled-coil containing protein kinase 1): biochemical pActivity 7.5
- ROCK2 (Rho associated coiled-coil containing protein kinase 2): biochemical pActivity 7.9
- ROS1 (ROS proto-oncogene 1, receptor tyrosine kinase): biochemical pActivity 6.0
- RPS6KA5 (ribosomal protein S6 kinase A5): biochemical pActivity 7.6
- SGK2 (serum/glucocorticoid regulated kinase 2): biochemical pActivity 7.6
- SLK (STE20 like kinase): biochemical pActivity 6.8
- SRC (SRC proto-oncogene, non-receptor tyrosine kinase): biochemical pActivity 6.4
- SRPK1 (SRSF protein kinase 1): biochemical pActivity 7.1
- STK17A (serine/threonine kinase 17a): biochemical pActivity 7.8
- STK3 (serine/threonine kinase 3): biochemical pActivity 7.9
- SYK (spleen associated tyrosine kinase): biochemical pActivity 5.8
- TAOK1 (TAO kinase 1): biochemical pActivity 6.9
- TSSK1B (testis specific serine kinase 1B): biochemical pActivity 8.2
- TSSK2 (testis specific serine kinase 2): biochemical pActivity 6.1
